epithelial cell apoptotic process
Mus musculus, Gene Ontology annotations

Any apoptotic process in an epithelial cell.

Identifier: GO:1904019
Synonyms: epitheliocyte apoptotic process
Parent terms: is a apoptotic process
Child terms with annotated genes: type B pancreatic cell apoptotic process (4); hepatocyte apoptotic process (21); podocyte apoptotic process (2); lens fiber cell apoptotic process (4); epithelial cell apoptotic process involved in palatal shelf morphogenesis (1)
Aspect: biological process
Evidence codes: IMP mutant phenotype

Genes annotated directly (3):
- Anxa2 (annexin A2): acts upstream of or within, IMP PMID:24357721
- Nfkbiz (nuclear factor of kappa light polypeptide gene enhancer in B cells inhibitor, zeta): involved in, IMP PMID:23453632
- Tmem258 (transmembrane protein 258): acts upstream of or within, IMP (occurs in intestinal epithelial cell) PMID:27974209

Further genes annotated to more specific terms (32):
Abl1, Arf6, Atf2, Atf7, Bcl2l1, Bid, Capn10, Casp6, Casp8, Dnmt3a, E2f1, E2f2, Ednra, Fas, Gsk3b, Gsn, Jag2, Kcnn4, Krt18, Krt8, Mapk8, Mtch2, Pik3cg, Prkaa1, Prkaa2,
Psmd9, Rb1, Ryr2, Six3, Stk3, Stk4, Tgfbr2
